neonatal diabetes mellitus with congenital hypothyroidism
Xenopus laevis, Alliance of Genome Resources disease annotations

A neonatal diabetes that is characterized by intrauterine growth retardation, hypothyroidism and onset of nonimmune diabetes mellitus within the first few weeks of life, and that has material basis in homozygous or compound heterozygous mutations in the GLIS3 gene on chromosome 9p24.

Identifier: DOID:0060638
Synonyms: NDH; NDH syndrome
Parent terms: is a congenital hypothyroidism; is a autosomal recessive disease; is a neonatal diabetes mellitus
Evidence codes: IEA electronic annotation

Associated genes (2):
- glis3.L (GLIS family zinc finger 3 L homeolog): implicated via orthology, IEA based on GLIS3 (Hsa)
- glis3.S (GLIS family zinc finger 3 S homeolog): implicated via orthology, IEA based on GLIS3 (Hsa)
